# guanine/thymine mispair binding

Organism: Saccharomyces cerevisiae S288C
Source: Gene Ontology annotations
Aspect: molecular function
Evidence codes: IDA direct assay

Binding to a double-stranded DNA region containing a G/T mispair.

Genes annotated directly (3):
- MSH1 (mismatch repair ATPase MSH1): enables, IDA PMID:7961998
- MSH2 (mismatch repair ATPase MSH2): contributes to, IDA PMID:8816473
- MSH6 (mismatch repair ATPase MSH6): contributes to, IDA PMID:8816473

Identifier: GO:0032137
Synonyms: G/T mispair binding; T/G mispair binding; thymine/guanine mispair binding
Parent terms: is a mismatched DNA binding
